ZNF764 (zinc finger protein 764)
Homo sapiens, ChEA3 tissue library, lymphatic

Content: genes co-expressed with the factor in samples of this tissue

Co-expressed genes (300):
GPR68 ARHGAP9 NHERF1 BMAL1 SNAP29 TIAM1 GIT2 TMEM229B IL4I1 IL2RG SCYL3 FAM120B TRIM21 TAPBP STK26 IPCEF1 PLEKHN1 RP11-217O12.1 TRGC1 RARG PTPN7 RAPGEF6 RP11-420H19.3 MEI1 BIN2
PIM2 SPN TNFRSF4 LIF FXYD5 RUNX2 ARMC7 ARHGAP15 PARP11 TDRKH TTLL10 TXK KRT86 AK3P5 SLC61A1 CD300C PCIF1 MAPKAPK3 UBE3B IL16 SPDYE21 KLHL28 KIT SF3A3P2 CIDECP1
BCAS2P2 EMBP1 MOB3A CCDC97 ZFP36L1 TADA1 RP11-526D8.11 TRGV9 CARD9 IFNL1 PLEKHF1 UCP2 UBE2F CASS4 IFITM1 IL27RA TNFSF11 TSPYL4 RCBTB2 SMAP1 C16orf54 ABHD13 ZBTB16 FGD3 CATSPER1
UBIAD1 FLT3LG PTGDR BCAS1 CALHM2 REEP4 TBC1D31 STK17B PRAM1 RORC CRACR2A PIK3CD RABIF SH2D1B TTC31 CBLB SKAP1 CEP83 ELAPOR1 RP4-742C19.12 TEC ATP5F1EP2 CKLF-CMTM1 IFITM2 LEKR1
NAALADL1 MTMR8 EIPR1 PDE6G VRK3 TSPAN32 LTA4H SNAI3 OSM AC006033.22 MAML1 ACTG1P20 TRDC TMIGD2 ARHGEF6 EMP3 TNFRSF25 HIF1AN MAPRE2 ELOVL1 CYB561D2 TNFRSF18 PLD6 PRH1 THEM4
ACTBP1 DCAF11 LST1 AC013264.1 TOMM20P2 PPP2R5D OR7M1P BIN2P1 SCML4 SLC25A35 POGLUT2 TNFSF14 SELPLG KLRB1 GNGT1 CCR6 CAPN12 RP11-705C15.2 CASTOR1 STN1 GAB3 CEP43 ACTG1P23 COMMD7 CD47
MYD88 KRT85 SLC35D1 SLC4A10 CD200R1 YWHAZ RHOXF2B RAC2 LIN52 MAT2B C5orf58 ATG13 TESPA1 TMEM216 IL18R1 GOT2P3 SAP130 ARHGDIB STK38 PIP4K2C RP11-468E2.4 RIOX2 RTKN2 SMPD2 MARS2
LYPD4 CNOT9 AP1G2 PIGM SH3BGRL3 PAK2 RP11-295B17.6 DYM MTND5P2 PRMT2 PSME2P2 TYW1 KCTD7 KRT81 RGL4 MUL1 NFYC SMYD3 USP21 PIGO RP11-694O4.1 GALE TOR1A RASSF5 SLC37A1
KLRF2 RNFT1 OTUD5 PTPN22 RAB11FIP1 RPA1 IL32 ZNF16 NME6 RP3-497J21.1 RAB37 DALRD3 PPCDC HCFC1 EXOC2 SRCAP CD96 ACTG1P21 TOX4 PTPRCAP IL23R IST1 SLC25A40 VPS33A RPA2
P2RX4 TEX30 ACTG1P11 ACTG1P2 UEVLD CDIP1 FARS2 CBLL1 UBQLN2 CORO2A MSX2P1 CDC14A B3GALT4 RP1-130H16.18 LTB TNF KB-1396H2.2 KRT83 SLA ECD SLC10A7 RP5-1009N12.1 PIAS3 HMGN1P14 SIGLEC7
WDFY2 YWHAEP7 LRTM1 ATAD2B YWHAZP5 SNX17 IL12RB1 NLRC3 TUBGCP4 NPRL2 CD200R1L B9D2 SLC60A2P1 UBE2L6 HDAC8 TES SUMO1P3 RP11-254B13.4 AP000350.10 EID3 FAM169A PTPN4 CTD-3214H19.4 ESYT1 SGSH
CASP9 XCL1 PPIAP2 FUT7 PREX1 GIMAP6 TRAFD1 LDAH SPINK2 FYTTD1 ZSCAN25 S100A4 GALC CACNA2D4 NCR1 STAT4 RP11-452D12.1 COL4A4 CATSPER2P1 NCR3 AC107982.4 CSF2 GREM1 TRGV7 PROSER1
